Organism: Homo sapiens
Source: LncTarD

Negatively regulated targets (1):
- LASP1 (LIM and SH3 protein 1): Endometrial cancer, chemosensitivity(+);cell proliferation(-); PMID 28232485

Regulator (lncRNA or gene): LINC00672 (LASP1 neighbor)
